VAX2 (Homo sapiens): relations recorded in curated interaction databases

VAX2 interacts with CHMP3 (IntAct/BioGRID) [PMID 26186194, 28514442, 33961781]; CHMP4A (IntAct/BioGRID) [PMID 28514442, 33961781]; GPX1 (BioGRID) [PMID 33961781]; IFNA7 (IntAct) [PMID 33179750]; IMPDH1 (BioGRID) [PMID 26186194]; PFDN5 (IntAct/BioGRID) [PMID 32296183]; POU6F2 (IntAct/BioGRID) [PMID 32296183]; SMARCA2 (BioGRID) [PMID 31753913]; UFSP1 (IntAct/BioGRID) [PMID 32296183].